Organism: Homo sapiens
Source: miEAA, GO Annotations indirect mature

microRNAs (156):
hsa-let-7b-5p, hsa-miR-1-3p, hsa-miR-106a-5p, hsa-miR-1183, hsa-miR-122-3p, hsa-miR-122-5p, hsa-miR-1238-5p, hsa-miR-129-5p, hsa-miR-1296-3p, hsa-miR-1297, hsa-miR-1303, hsa-miR-1305, hsa-miR-130a-3p, hsa-miR-130b-3p, hsa-miR-130b-5p, hsa-miR-1321, hsa-miR-138-5p, hsa-miR-140-5p, hsa-miR-144-3p, hsa-miR-145-5p, hsa-miR-146a-5p, hsa-miR-149-5p, hsa-miR-150-5p, hsa-miR-155-5p, hsa-miR-15b-5p,
hsa-miR-17-5p, hsa-miR-181b-5p, hsa-miR-181d-5p, hsa-miR-182-5p, hsa-miR-1827, hsa-miR-185-5p, hsa-miR-186-5p, hsa-miR-192-5p, hsa-miR-193b-3p, hsa-miR-194-5p, hsa-miR-19b-3p, hsa-miR-200b-3p, hsa-miR-200c-3p, hsa-miR-203a-3p, hsa-miR-203b-3p, hsa-miR-20a-5p, hsa-miR-20b-5p, hsa-miR-21-5p, hsa-miR-211-5p, hsa-miR-215-5p, hsa-miR-218-5p, hsa-miR-223-3p, hsa-miR-23b-3p, hsa-miR-24-3p, hsa-miR-25-3p,
hsa-miR-2681-3p, hsa-miR-26a-5p, hsa-miR-26b-5p, hsa-miR-27a-3p, hsa-miR-27b-3p, hsa-miR-29b-1-5p, hsa-miR-29b-3p, hsa-miR-30a-3p, hsa-miR-30c-5p, hsa-miR-3173-3p, hsa-miR-324-3p, hsa-miR-328-5p, hsa-miR-335-5p, hsa-miR-34a-5p, hsa-miR-3664-3p, hsa-miR-3675-3p, hsa-miR-374a-5p, hsa-miR-377-5p, hsa-miR-3929, hsa-miR-422a, hsa-miR-4270, hsa-miR-429, hsa-miR-4428, hsa-miR-4433a-3p, hsa-miR-4433b-3p,
hsa-miR-4441, hsa-miR-4447, hsa-miR-4453, hsa-miR-4465, hsa-miR-4472, hsa-miR-4478, hsa-miR-4481, hsa-miR-450a-5p, hsa-miR-4538, hsa-miR-4649-3p, hsa-miR-4682, hsa-miR-4684-5p, hsa-miR-4693-5p, hsa-miR-4695-5p, hsa-miR-4722-5p, hsa-miR-4739, hsa-miR-4745-5p, hsa-miR-4756-5p, hsa-miR-4758-5p, hsa-miR-4768-3p, hsa-miR-485-5p, hsa-miR-498-5p, hsa-miR-5009-3p, hsa-miR-500a-3p, hsa-miR-500a-5p,
hsa-miR-501-5p, hsa-miR-510-5p, hsa-miR-512-5p, hsa-miR-548ac, hsa-miR-548ae-3p, hsa-miR-548ah-3p, hsa-miR-548aj-3p, hsa-miR-548am-3p, hsa-miR-548aq-3p, hsa-miR-548bb-3p, hsa-miR-548d-3p, hsa-miR-548h-3p, hsa-miR-548j-3p, hsa-miR-548x-3p, hsa-miR-548z, hsa-miR-555, hsa-miR-5690, hsa-miR-574-3p, hsa-miR-574-5p, hsa-miR-590-5p, hsa-miR-595, hsa-miR-605-5p, hsa-miR-6086, hsa-miR-615-3p, hsa-miR-633,
hsa-miR-653-5p, hsa-miR-663a, hsa-miR-665, hsa-miR-675-5p, hsa-miR-6753-5p, hsa-miR-6754-5p, hsa-miR-6755-5p, hsa-miR-6771-3p, hsa-miR-6795-5p, hsa-miR-6808-5p, hsa-miR-6818-5p, hsa-miR-6835-5p, hsa-miR-6841-5p, hsa-miR-6867-5p, hsa-miR-6884-5p, hsa-miR-6885-3p, hsa-miR-6885-5p, hsa-miR-6887-5p, hsa-miR-6891-5p, hsa-miR-6893-5p, hsa-miR-7109-5p, hsa-miR-7113-5p, hsa-miR-7158-3p, hsa-miR-7160-5p, hsa-miR-744-5p,
hsa-miR-8077, hsa-miR-9-5p, hsa-miR-92a-3p, hsa-miR-93-5p, hsa-miR-940, hsa-miR-98-5p

microRNA set: macrophage derived foam cell differentiation (GO:0010742)
